# secretory granule membrane

Organism: Homo sapiens
Source: miEAA, miRPathDB GO Cellular component mature

microRNAs (4):
hsa-miR-148b-3p, hsa-miR-155-5p, hsa-miR-30a-5p, hsa-miR-451a
